microRNA set: NONHSAG007304
Species: Homo sapiens
Database: miEAA, NPInter mature

microRNAs (7):
- hsa-miR-503-3p
- hsa-miR-103a-2-5p
- hsa-miR-15b-5p
- hsa-miR-16-1-3p
- hsa-miR-424-5p
- hsa-miR-497-3p
- hsa-miR-195-3p
